# ZNF491 (zinc finger protein 491)

Organism: Homo sapiens
Source: ChEA3 tissue library, upper GI
Content: genes co-expressed with the factor in samples of this tissue

Co-expressed genes (300):
HSPD1P11, ANO9, RP11-278C7.1, RP11-374M1.9, RP11-471L13.3, RP11-295P9.2, CXorf58, RBP4, YES1P1, AC073264.10, DCP1B, RP11-667M19.1, AC008280.1, SLC9B1, R3HDML, RP11-644F5.17, CTD-2528L19.3, RPL7P31, AC005094.2, CHRNA6, HMGN1P38, PPIAP11, UGT3A1, RPSAP6, RP11-218F4.2,
OTX2, TCAP, TMIGD2, RPS4XP15, RPL21P104, KIF4B, FAAH, TMEM223, RP4-583P15.14, RPL5P5, HAS3, SATB2, OVOL2, RBMX2P5, PRR13P2, C12orf56, SCN5A, ZNF582, RP11-1319K7.1, RP11-195E2.2, CTAGE8, HNRNPCP1, ID2, RPL21P5, NADK2,
LIME1, BTN2A2, NFRKB, BRCA1, RPL37AP8, RP11-445P17.5, GTF3C2, PBX4, AC004692.5, PFN4, RP13-1032I1.10, CCN2, AC093716.1, ZDHHC11, KATNAL2, RPS3AP43, TBXAS1, RP11-252I14.1, H2AC8, USP9YP3, RPS29P6, RPL7P10, LDLRAP1, TUBG1, MPST,
DRG2, RP11-113A11.1, GPR141, SLC25A42, ZSCAN10, GJA1, ACAP2, FAM124B, AGO4, SUN3, ZNF333, RIBC1, CC2D2B, RPLP1P13, TOP3BP1, TAB2, D2HGDH, CH17-296N19.1, RP11-745A24.2, NPAS2, CROCC, SUMO2P17, H2BC7, DIPK1C, DMGDH,
ARMC2, EDARADD, FGD3, CYSLTR2, ZNF335, CSNK1G2, WBP2NL, ZNF587P1, LTO1, PIWIL1, AC002366.3, ALG11, OGDH, DMRTA2, ARHGEF19, RBM45, CSMD2, SPDYE1, OR6R2P, FXYD6-FXYD2, CEP131, RPS10P2, OTOGL, USP2, CNTNAP3B,
NHS, SMG1P2, LGALS4, TUBGCP6, IGLL3P, LYARP1, SERINC5, HOMER2, INTS8, KCNK12, HNRNPA3P9, ANKRD20A1, OBSCN, ZNF17, GCFC2, SPG11, SEPTIN14, RP11-261C10.7, PARPBP, MTCO3P15, SKAP2, NUP133, SLC16A6, SCNN1G, ZNF354C,
PIGX, LRP5L, PILRA, RPL24P8, ARHGAP19, PAXBP1, RP11-823P9.3, PLXNA3, CHAT, AC017028.1, BRD10, DLGAP5, FAM47A, KCNA6, CDC42EP3P1, EPB41L2, TMEM72, RP11-216M21.1, DDI1, PMS2P7, FKBP1AP2, TAF9B, RP11-255H23.5, RPS3P2, RPL12P2,
ANKRD13A, RXFP4, NRSN1, ITIH3, RP11-578F21.6, RP11-15J10.9, NXPE4, PCDH8P1, NXPE1, ELOA2, RP11-795J1.2, RP11-434H6.2, GAL3ST2, RP11-47A17.2, CMTM1, URAD, PRP4K, SLC6A7, RP11-95J11.1, SPMAP2L, SDHDP2, IMPA1, SOWAHA, ZNF511-PRAP1, RP11-212F11.1,
ZNF965P, RBMXL3, MUC2, ATOH1, RP11-43P8.2, PNPLA6, AC024060.1, RP11-697N18.2, FCGBP, SRD5A3P1, DUSP8P2, HIRAP1, ACE, RP11-369G6.2, ANKRD20A18P, RP11-90P5.1, RP11-182J1.14, CEACAM16, HIVEP1, WNK2, FOXE3, GPT, GSG1L, PRB1, H3-4,
RP11-780M14.1, RP11-451H23.1, CCDC92B, GULOP, KB-1247B1.1, AC104073.1, PRELID1P3, EXOSC7, RPL36P4, RP11-159J3.1, RP11-382N13.3, REDIC1, RP11-241M13.2, PVRIG2P, NEU4, AP1AR, UGT1A13P, CDX2, BCRP8, KDM6A, ALG1L8P, TRMT1, TYRO3P, PTPRZ1, PLA2G6,
TMEM150B, RP11-77K12.1, ANGPTL8, CTC-344H19.6, CHCHD4P4, CDX1, RP5-1061H20.3, KIR3DS1, MYL6BP1, YR211F11.2, TRBV29OR9-2, SLC4A3, RP5-998G20.1, ARHGAP45, ANO7, H1-3, GP9, AC129492.1, RP11-172C16.5, KCNJ13, SP8, RECQL5, UVRAG, PABPC1P11, RP11-148O7.2,
RP11-7G12.2, PM20D2, CTA-351J1.1, CDH18, ADCY6, AC005838.2, AC092384.1, GRIN1, SPACA4, MAGI3, DGKQ, MYO7B, AC018867.1, NQO2, PCK1, IFT140, NUP54, KCNJ9, ANKRD30BL, RP11-328P23.3, XXBAC-BCX105G6.12, RP11-560G2.2, TMEM238, UNC50, MTCO3P9
